mitochondrial respiratory chain complex I
Homo sapiens, miEAA, miRPathDB GO Cellular component mature

microRNAs (2):
- hsa-let-7e-5p
- hsa-miR-1226-3p
